Organism: Homo sapiens
Source: miEAA, NPInter precursor

microRNAs (1):
hsa-mir-1260b

microRNA set: MTCH1
